# N-terminal protein amino acid acetylation

Organism: Drosophila melanogaster
Source: Gene Ontology annotations
Aspect: biological process
Evidence codes: IDA direct assay

The acetylation of the N-terminal amino acid of proteins.

Genes annotated directly (1):
- san (separation anxiety): involved in, IDA PMID:27996020

Further genes annotated to more specific terms (2):
Naa60, Naa80

Identifier: GO:0006474
Parent terms: is a protein acetylation; is a N-terminal protein amino acid modification; is a protein maturation
Child terms with annotated genes: N-terminal peptidyl-aspartic acid acetylation (1); N-terminal peptidyl-methionine acetylation (1); N-terminal peptidyl-glutamic acid acetylation (1)
